Organism: Homo sapiens
Source: miEAA, miRWalk GO mature

microRNAs (27):
hsa-miR-3928-3p, hsa-miR-335-5p, hsa-miR-10b-5p, hsa-miR-9-3p, hsa-miR-183-5p, hsa-miR-18a-3p, hsa-miR-26b-5p, hsa-miR-222-3p, hsa-miR-324-3p, hsa-miR-16-5p, hsa-miR-155-5p, hsa-miR-30a-5p, hsa-miR-186-5p, hsa-miR-423-5p, hsa-miR-331-3p, hsa-miR-34a-5p, hsa-miR-24-3p, hsa-miR-769-5p, hsa-miR-192-5p, hsa-miR-25-3p, hsa-miR-124-3p, hsa-miR-133a-3p, hsa-miR-29a-3p, hsa-miR-215-5p, hsa-miR-375-3p,
hsa-miR-10a-5p, hsa-miR-1229-3p

microRNA set: GO0051393 alpha actinin binding
